nhr-67 (Nuclear hormone receptor family member nhr-67)
Caenorhabditis elegans, ChIP-Atlas target genes

Method: ChIP-seq peaks within 1 kb of the transcription start site, averaged over public experiments; at most 1,000 genes are listed

Genes ranked by mean peak score (37):
- Y57G11C.8 (Cyclin N-terminal domain-containing protein)
- Y80D4G.2 (DUF3955 domain-containing protein)
- F39E9.14 (uncharacterized protein)
- C26H9A.3 (Transcriptional regulator)
- frm-5.2 (FERM domain (protein4.1-ezrin-radixin-moesin) family)
- clec-9 (C-type LECtin)
- C55C3.8 (Protein kinase domain-containing protein)
- K08D8.1 (DUF4887 domain-containing protein)
- Y57G11C.1130 (uncharacterized protein)
- srv-21 (G-protein coupled receptors family 1 profile domain-containing protein)
- clec-47 (C-type lectin domain-containing protein)
- srz-32 (Serpentine Receptor, class Z)
- Y62E10A.3 (Major sperm protein)
- clc-23 (Transmembrane 9 superfamily member)
- Y71A12B.12 (Protein zer-1 homolog;Protein zyg-11 homolog B)
- trf-2 (MATH domain-containing protein)
- K08D8.6 (CUB-like domain-containing protein;CUB_2 domain-containing protein)
- snf-7 (Transporter)
- srt-28 (G protein-coupled receptor;Serpentine Receptor, class T)
- C24B9.3 (VWFA domain-containing protein)
- C53C11.4 (uncharacterized protein)
- ZK1053.2 (uncharacterized protein)
- F54C9.9 (Protein KRI1 homolog)
- sre-47 (Serpentine Receptor, class E (Epsilon))
- srh-246 (Serpentine Receptor, class H)
- ugt-24 (UDP-glucuronosyltransferase)
- C49A9.6 (MATH (Meprin-associated Traf homology) domain containing)
- Y51B9A.5 (Ovule protein)
- T13G4.4 (Hcy-binding domain-containing protein)
- rgs-8.2 (RGS domain-containing protein)
- rgs-8.1 (RGS domain-containing protein)
- asp-19 (Peptidase A1 domain-containing protein)
- fmo-2 (Flavin-containing monooxygenase)
- fbxa-221 (F-box domain-containing protein)
- elk-2 (ELK transcription factor homolog)
- lim-6 (LIM/homeobox protein lim-6)
- cog-1 (Homeobox domain-containing protein)
